# olfactory cortex subventricular zone

Organism: Mus musculus
Source: Alliance of Genome Resources curated wild-type expression
Aspect: anatomical structure

Genes expressed here (2):
- Macrod2 (mono-ADP ribosylhydrolase 2): (TS26, RNA in situ) PMID:17586838
- Slc30a3 (solute carrier family 30 (zinc transporter), member 3): (TS26, RNA in situ) PMID:12401442

Identifier: EMAPA:32794
Parent terms: is a telencephalon subventricular zone; part of olfactory cortex
